Organism: Mus musculus
Source: miEAA, GO Annotations indirect mature

microRNAs (10):
mmu-miR-124-3p mmu-miR-691 mmu-miR-466f-3p mmu-miR-3074-5p mmu-miR-155-5p mmu-miR-875-3p mmu-miR-324-3p mmu-miR-136-5p mmu-miR-210-3p mmu-miR-135a-2-3p

microRNA set: positive regulation of lymphocyte differentiation (GO:0045621)
